Factor: Q86MH8 (part 1 of 3)
Species: Caenorhabditis elegans
Database: GTRD 18.06
Method: at least one ChIP-seq meta-cluster of the factor in the promoter, -1000 to +100 bp from the transcription start site

Bound genes (6740):
21ur-10079, 21ur-10101, 21ur-10121, 21ur-10147, 21ur-10250, 21ur-10270, 21ur-10279, 21ur-10291, 21ur-10338, 21ur-10346, 21ur-10367, 21ur-1041, 21ur-10411, 21ur-10431, 21ur-10433, 21ur-10456, 21ur-10467, 21ur-10477, 21ur-10510, 21ur-10524, 21ur-10547, 21ur-10581, 21ur-10615, 21ur-10648, 21ur-10649,
21ur-1067, 21ur-10679, 21ur-10734, 21ur-10811, 21ur-10839, 21ur-10851, 21ur-10890, 21ur-10899, 21ur-10927, 21ur-10941, 21ur-10979, 21ur-11069, 21ur-11083, 21ur-11090, 21ur-11152, 21ur-11168, 21ur-11226, 21ur-11252, 21ur-11253, 21ur-11261, 21ur-11263, 21ur-11274, 21ur-11313, 21ur-11340, 21ur-11355,
21ur-11359, 21ur-11384, 21ur-1139, 21ur-11392, 21ur-11395, 21ur-11431, 21ur-11491, 21ur-11493, 21ur-11499, 21ur-11529, 21ur-11557, 21ur-11559, 21ur-11585, 21ur-11604, 21ur-11631, 21ur-11634, 21ur-11705, 21ur-11781, 21ur-11836, 21ur-11848, 21ur-11992, 21ur-12033, 21ur-12080, 21ur-12097, 21ur-12119,
21ur-12120, 21ur-12138, 21ur-12205, 21ur-12215, 21ur-12279, 21ur-12288, 21ur-12302, 21ur-12308, 21ur-1233, 21ur-12360, 21ur-12369, 21ur-12378, 21ur-12380, 21ur-12386, 21ur-12400, 21ur-1241, 21ur-1242, 21ur-12422, 21ur-12452, 21ur-12454, 21ur-12467, 21ur-12468, 21ur-12485, 21ur-12496, 21ur-12499,
21ur-12540, 21ur-1261, 21ur-12660, 21ur-12668, 21ur-12685, 21ur-12695, 21ur-12729, 21ur-12748, 21ur-12756, 21ur-12759, 21ur-12798, 21ur-12807, 21ur-12852, 21ur-12859, 21ur-12881, 21ur-12894, 21ur-12911, 21ur-12945, 21ur-12960, 21ur-12975, 21ur-12994, 21ur-12998, 21ur-13, 21ur-13014, 21ur-13029,
21ur-13033, 21ur-13039, 21ur-13046, 21ur-13138, 21ur-13140, 21ur-13186, 21ur-13200, 21ur-13201, 21ur-13202, 21ur-13226, 21ur-13227, 21ur-13241, 21ur-13253, 21ur-13256, 21ur-13268, 21ur-13274, 21ur-13314, 21ur-13331, 21ur-13348, 21ur-13358, 21ur-13371, 21ur-13379, 21ur-13424, 21ur-13429, 21ur-13444,
21ur-13449, 21ur-13467, 21ur-13507, 21ur-13514, 21ur-13528, 21ur-13539, 21ur-13550, 21ur-13552, 21ur-1357, 21ur-1359, 21ur-13616, 21ur-13651, 21ur-13673, 21ur-1368, 21ur-13704, 21ur-13723, 21ur-13751, 21ur-13755, 21ur-13770, 21ur-13790, 21ur-13795, 21ur-138, 21ur-13808, 21ur-13816, 21ur-1387,
21ur-13946, 21ur-13979, 21ur-14023, 21ur-14027, 21ur-14054, 21ur-14129, 21ur-14135, 21ur-14200, 21ur-14218, 21ur-14251, 21ur-14252, 21ur-14279, 21ur-14295, 21ur-14312, 21ur-14318, 21ur-14378, 21ur-14391, 21ur-14454, 21ur-14460, 21ur-14482, 21ur-14492, 21ur-14513, 21ur-14557, 21ur-14571, 21ur-14611,
21ur-14645, 21ur-14646, 21ur-14672, 21ur-14678, 21ur-14683, 21ur-14693, 21ur-14704, 21ur-14718, 21ur-14724, 21ur-14745, 21ur-14751, 21ur-14753, 21ur-14765, 21ur-14797, 21ur-14806, 21ur-14817, 21ur-14855, 21ur-14864, 21ur-14906, 21ur-14951, 21ur-14961, 21ur-14981, 21ur-150, 21ur-15001, 21ur-15008,
21ur-15024, 21ur-15028, 21ur-15062, 21ur-15083, 21ur-15099, 21ur-151, 21ur-15103, 21ur-15110, 21ur-15151, 21ur-15186, 21ur-15210, 21ur-15242, 21ur-15257, 21ur-15276, 21ur-15283, 21ur-15294, 21ur-15295, 21ur-15338, 21ur-15384, 21ur-15409, 21ur-15414, 21ur-15416, 21ur-15418, 21ur-15419, 21ur-15445,
21ur-15452, 21ur-15461, 21ur-15476, 21ur-15504, 21ur-15511, 21ur-15522, 21ur-15544, 21ur-15595, 21ur-15660, 21ur-15662, 21ur-15674, 21ur-1572, 21ur-1625, 21ur-1645, 21ur-1655, 21ur-1661, 21ur-1662, 21ur-168, 21ur-1681, 21ur-1746, 21ur-1784, 21ur-1815, 21ur-1844, 21ur-1867, 21ur-1880,
21ur-189, 21ur-1908, 21ur-192, 21ur-1984, 21ur-1991, 21ur-2031, 21ur-206, 21ur-2072, 21ur-2132, 21ur-2152, 21ur-2168, 21ur-220, 21ur-2221, 21ur-2239, 21ur-2296, 21ur-2298, 21ur-2322, 21ur-2354, 21ur-2361, 21ur-2369, 21ur-2462, 21ur-2469, 21ur-2480, 21ur-2485, 21ur-2599,
21ur-2722, 21ur-2740, 21ur-2741, 21ur-2749, 21ur-2764, 21ur-2771, 21ur-2836, 21ur-2841, 21ur-2888, 21ur-2893, 21ur-2987, 21ur-3044, 21ur-3045, 21ur-3132, 21ur-3147, 21ur-3150, 21ur-3159, 21ur-3210, 21ur-3242, 21ur-3250, 21ur-3285, 21ur-3331, 21ur-3341, 21ur-3369, 21ur-3388,
21ur-3402, 21ur-3450, 21ur-3479, 21ur-3499, 21ur-3500, 21ur-3510, 21ur-3542, 21ur-356, 21ur-3590, 21ur-3625, 21ur-3653, 21ur-3685, 21ur-3718, 21ur-3758, 21ur-3785, 21ur-3796, 21ur-3824, 21ur-3838, 21ur-3853, 21ur-3901, 21ur-3915, 21ur-3962, 21ur-3995, 21ur-4034, 21ur-404,
21ur-409, 21ur-4100, 21ur-4109, 21ur-4180, 21ur-4225, 21ur-4285, 21ur-4291, 21ur-434, 21ur-4340, 21ur-4388, 21ur-4406, 21ur-4440, 21ur-4489, 21ur-4564, 21ur-4612, 21ur-4615, 21ur-4616, 21ur-4621, 21ur-4681, 21ur-4709, 21ur-4748, 21ur-4752, 21ur-4757, 21ur-4788, 21ur-4887,
21ur-4917, 21ur-4971, 21ur-4977, 21ur-4995, 21ur-5, 21ur-501, 21ur-5146, 21ur-5156, 21ur-5173, 21ur-5218, 21ur-5223, 21ur-5229, 21ur-5251, 21ur-5252, 21ur-5279, 21ur-5309, 21ur-5333, 21ur-5354, 21ur-5375, 21ur-5389, 21ur-5425, 21ur-5442, 21ur-5470, 21ur-5511, 21ur-5528,
21ur-5535, 21ur-5541, 21ur-5550, 21ur-5629, 21ur-5685, 21ur-5716, 21ur-5733, 21ur-5743, 21ur-5791, 21ur-5794, 21ur-5828, 21ur-5850, 21ur-5852, 21ur-5867, 21ur-5871, 21ur-5873, 21ur-5888, 21ur-5998, 21ur-6003, 21ur-6072, 21ur-6082, 21ur-6093, 21ur-6138, 21ur-6144, 21ur-6164,
21ur-617, 21ur-6245, 21ur-6250, 21ur-6252, 21ur-6253, 21ur-6263, 21ur-6292, 21ur-6356, 21ur-6404, 21ur-6489, 21ur-6509, 21ur-6515, 21ur-6544, 21ur-6561, 21ur-6573, 21ur-6599, 21ur-6602, 21ur-6609, 21ur-6618, 21ur-6650, 21ur-6651, 21ur-6681, 21ur-6689, 21ur-6692, 21ur-6715,
21ur-673, 21ur-6736, 21ur-6749, 21ur-6852, 21ur-6860, 21ur-6912, 21ur-6917, 21ur-6932, 21ur-6965, 21ur-7009, 21ur-704, 21ur-7199, 21ur-7204, 21ur-7206, 21ur-7233, 21ur-7234, 21ur-7265, 21ur-7280, 21ur-7288, 21ur-7303, 21ur-7304, 21ur-7318, 21ur-735, 21ur-7402, 21ur-7484,
21ur-7504, 21ur-753, 21ur-7539, 21ur-7554, 21ur-7559, 21ur-7562, 21ur-7600, 21ur-7629, 21ur-7665, 21ur-7680, 21ur-7683, 21ur-7684, 21ur-7722, 21ur-7749, 21ur-7761, 21ur-781, 21ur-7810, 21ur-7860, 21ur-7869, 21ur-7899, 21ur-7910, 21ur-7920, 21ur-7980, 21ur-7991, 21ur-8015,
21ur-8099, 21ur-81, 21ur-8108, 21ur-8140, 21ur-8177, 21ur-8200, 21ur-8209, 21ur-8271, 21ur-8297, 21ur-8325, 21ur-8415, 21ur-8430, 21ur-8450, 21ur-8451, 21ur-847, 21ur-8477, 21ur-8481, 21ur-8482, 21ur-8564, 21ur-8587, 21ur-8591, 21ur-8595, 21ur-8602, 21ur-8627, 21ur-8645,
21ur-8646, 21ur-865, 21ur-8660, 21ur-8713, 21ur-8714, 21ur-874, 21ur-8766, 21ur-8796, 21ur-8832, 21ur-8844, 21ur-8851, 21ur-8859, 21ur-8870, 21ur-8879, 21ur-8889, 21ur-8907, 21ur-8911, 21ur-8959, 21ur-8973, 21ur-8976, 21ur-9015, 21ur-9016, 21ur-9042, 21ur-9107, 21ur-9114,
21ur-915, 21ur-9158, 21ur-9221, 21ur-9242, 21ur-9245, 21ur-926, 21ur-9277, 21ur-9319, 21ur-936, 21ur-9362, 21ur-941, 21ur-9413, 21ur-9431, 21ur-944, 21ur-9475, 21ur-9533, 21ur-9569, 21ur-9606, 21ur-9628, 21ur-9650, 21ur-9730, 21ur-9767, 21ur-981, 21ur-9818, 21ur-982,
21ur-9930, 21ur-9934, 21ur-9943, 21ur-9975, 2RSSE.3, 2RSSE.5, aagr-1, aagr-2, aak-1, aakb-2, aakg-1, aakg-4, aakg-5, aars-1, aars-2, aat-3, aat-4, aat-7, abce-1, abcf-2, abcf-3, abhd-11.2, abhd-12, abhd-3.2, abhd-5.1,
abhd-5.2, abt-4, abtm-1, abts-4, acaa-2, acbp-1, acd-1, acdh-1, acdh-11, acdh-3, acdh-7, acdh-9, acin-1, acl-1, acl-2, acl-6, acl-7, aco-2, acox-1.1, acox-1.5, acox-1.6, acox-3, acp-5, acp-7, acs-1,
acs-11, acs-12, acs-17, acs-19, acs-2, acs-7, act-1, act-2, act-3, act-5, acy-1, acy-3, ada-2, adah-1, adbp-2, add-2, adh-1, adh-5, adk-1, adr-1, ads-1, adss-1, aex-1, aex-4, aex-5,
affl-2, afmd-1, afmd-2, agef-1, agl-1, agns-1, ags-3, agt-2, AH10.10, AH9.7, ahcy-1, ahsa-1, ain-1, aip-1, aipl-1, air-2, ajm-1, aka-1, akap-17A, akir-1, akt-2, aldo-2, alg-1, alg-5, algn-13,
algn-14, algn-5, algn-6, alh-1, alh-10, alh-11, alh-12, alh-5, alh-8, alh-9, alkb-7, allo-1, alx-1, aly-2, aly-3, ama-1, aman-2, ampd-1, amph-1, amt-4, amx-3, anc-1, angl-1, ani-1, ani-3,
anr-20, anr-43, ant-1.1, ant-1.2, apa-2, apb-1, apm-1, app-1, aprt-1, aps-1, aps-2, aps-3, aqp-1, aqp-10, aqp-11, aqp-9, ard-1, arf-6, ari-1.1, ari-1.4, arid-1, arp-1, arp-11, arrd-14, arrd-19,
arrd-20, arrd-21, arrd-3, arrd-7, arrd-8, art-1, arv-1, arx-2, arx-3, arx-4, arx-7, asah-1, asah-2, asb-2, asd-2, asg-2, ash-2, asm-1, asm-2, asm-3, asna-2, asp-1, asp-11, asp-12, asp-13,
asp-2, asp-4, asp-5, asp-6, asp-8, asp-9, atad-3, atf-4, atf-6, atf-7, atfs-1, atg-16.1, atg-16.2, atg-18, atg-2, atg-3, atg-9, atgp-1, athp-1, atic-1, atm-1, atp-1, atp-2, atp-3, atp-4,
atp-5, attf-2, attf-3, attf-5, atx-2, ave-1, azin-1, B0024.11, B0035.13, B0035.15, B0035.19, B0035.3, B0041.8, B0041.9, B0205.12, B0205.13, B0205.8, B0205.9, B0207.6, B0212.t1, B0228.t1, B0244.10, B0244.t1, B0244.t3, B0250.15,
B0250.19, B0250.5, B0272.3, B0272.4, B0280.20, B0280.21, B0280.22, B0280.6, B0280.9, B0285.14, B0285.17, B0285.3, B0285.t1, B0302.5, B0303.4, B0303.7, B0310.12, B0334.17, B0336.12, B0344.3, B0344.5, B0344.t2, B0344.t3, B0348.1, B0348.10,
B0350.73, B0350.80, B0350.84, B0350.t1, B0361.11, B0361.13, B0365.10, B0393.10, B0393.12, B0393.9, B0395.3, B0410.3, B0412.6, B0412.7, B0432.10, B0454.15, B0457.2, B0462.1, B0464.6, B0464.9, B0491.6, B0491.t1, B0491.t2, B0495.11, B0495.7,
B0507.3, B0511.17, B0523.6, B0524.6, B0546.4, baf-1, bag-1, bar-1, bath-25, bath-36, bath-38, bath-40, bath-42, bath-46, bbln-1, bbs-9, bca-1, bca-2, bcat-1, bcc-1, bcf-1, bckd-1A, bckd-1B, bcl-11, bcl-7,
bcmo-2, BE0003N10.4, BE0003N10.5, best-5, best-7, bet-2, bgal-1, bgal-2, bigr-1, bir-1, bir-2, bli-6, blmp-1, bltp-3B, bmy-1, bop-1, bra-1, bra-2, brc-1, bre-1, bre-2, bre-4, bris-1, btb-17, btb-18,
btb-21, btb-9, btbd-10, btf-1, bud-31, bus-12, C01A2.1, C01A2.10, C01A2.4, C01B10.3, C01B10.48, C01B9.5, C01C4.5, C01G10.10, C01G10.7, C01G10.9, C01G12.12, C01G8.10, C02B4.3, C02B4.8, C02B4.9, C02B4.t1, C02B4.t2, C02B8.6, C02D4.10,
C02D4.15, C02D4.16, C02D4.5, C02D4.t1, C02D5.2, C02F12.5, C02F12.t1, C02F4.10, C02F4.9, C02F5.10, C02F5.12, C02F5.15, C03A3.7, C03A3.8, C03A3.t1, C03A7.13, C03B1.13, C03B1.14, C03B1.16, C03B1.7, C03H12.1, C04A11.7, C04A11.t1, C04A2.11, C04A2.16,
C04A2.t1, C04C11.16, C04C11.8, C04E7.t1, C04F2.t1, C04F5.9, C04G6.11, C04G6.12, C04G6.2, C05B10.15, C05B10.19, C05C10.3, C05C12.4, C05C9.7, C05C9.t2, C05D11.13, C05D12.3, C05D2.13, C05D2.16, C05E11.3, C05E7.6, C05E7.t2, C05E7.t3, C05G6.t1, C05H8.3,
C06A1.9, C06A12.17, C06A12.19, C06A5.3, C06A6.2, C06A6.9, C06B3.6, C06B3.7, C06B8.14, C06B8.15, C06B8.2, C06B8.t3, C06E4.16, C06E4.20, C06E4.3, C06E4.4, C06E4.6, C06E4.t1, C06G1.11, C06G1.t1, C06G1.t2, C06G1.t3, C06G4.4, C06G4.7, C06G4.t1,
C06H5.6, C07A12.19, C07A9.14, C07A9.9, C07B5.8, C07C7.3, C07D10.5, C07D8.5, C07H4.1, C07H6.2, C07H6.9, C08B11.13, C08B6.10, C08B6.2, C08D8.3, C08D8.6, C08E8.12, C08E8.4, C08F11.13, C08F8.13, C08F8.9, C08G9.9, C08H9.16, C09B7.2, C09B7.8,
C09B8.4, C09B8.8, C09B9.80, C09B9.t1, C09D4.1, C09E7.4, C09E7.7, C09G1.2, C09G9.1, C09H10.11, C09H10.13, C09H10.5, C10A4.9, C10C5.3, C10C5.4, C10C6.13, C10C6.8, C10F3.15, C10G11.6, C10G8.9, C10G8.t1, C11D2.3, C11E4.11, C11E4.8, C11E4.t1,
C12C8.5, C12C8.t1, C12C8.t3, C12C8.t5, C12C8.t6, C13B4.5, C13B4.t1, C13C4.9, C13G3.6, C13G3.8, C13G3.9, C14A11.6, C14A11.9, C14A4.6, C14A4.7, C14B1.2, C14B9.10, C14B9.13, C14B9.14, C14B9.t1, C14B9.t2, C14C10.8, C14F11.14, C14F11.15, C14F11.16,
C14F11.26, C14F11.29, C14F11.31, C14F11.4, C14F11.t1, C14F5.10, C15B12.1, C15B12.2, C15C6.3, C15C6.5, C15C6.t1, C15C7.12, C15C8.11, C15C8.4, C15C8.5, C15C8.7, C15F1.13, C15H11.11, C15H7.6, C16A11.2, C16A3.11, C16B8.3, C16B8.t1, C16B8.t2, C16B8.t3,
C16C10.4, C16C2.7, C16C2.9, C16C8.17, C16C8.t1, C16C8.t2, C16D9.10, C16D9.11, C16D9.12, C16D9.13, C16D9.t2, C16H3.3, C16H3.6, C16H3.7, C16H3.t1, C16H3.t2, C17C3.1, C17C3.22, C17C3.23, C17C3.3, C17D12.8, C17E4.18, C17F4.12, C17F4.7, C17G1.9,
C17G10.11, C17G10.14, C17H11.2, C17H11.6, C17H12.2, C17H12.32, C17H12.35, C17H12.5, C17H12.8, C18A11.13, C18A11.3, C18A3.12, C18A3.14, C18B12.4, C18B12.9, C18B2.4, C18B2.5, C18B2.8, C18C4.17, C18D11.3, C18D4.8, C18E9.5, C18E9.9, C18G1.9, C18H7.16,
C18H9.6, C23G10.7, C23H3.9, C23H4.6, C23H5.14, C24A3.10, C24A3.12, C24A3.2, C24B9.17, C24B9.3, C24D10.4, C24D10.47, C24D10.6, C24F3.2, C24F3.7, C24G6.10, C24G6.12, C24H10.2, C24H11.13, C24H11.2, C24H11.t1, C24H12.4, C25A1.16, C25A11.10, C25A11.2,
C25D7.18, C25F6.1, C25F6.12, C25F6.15, C25F6.23, C25F6.29, C25F6.6, C25F6.t2, C25F6.t3, C25F6.t4, C25F9.10, C25F9.15, C25F9.5, C25F9.6, C26B2.12, C26B2.7, C26B9.5, C26C6.12, C26D10.4, C26E1.2, C26E6.16, C26F1.1, C26F1.13, C26F1.3, C26G2.7,
C26G2.t1, C27A12.4, C27A2.10, C27A2.t1, C27C12.1, C27C12.4, C27D6.14, C27F2.9, C27H6.5, C28A5.10, C28A5.11, C28A5.12, C28A5.7, C28A5.t2, C28A5.t3, C28D4.10, C28G1.10, C28G1.2, C28G1.8, C28G1.9, C28G1.t1, C28G1.t3, C28G1.t4, C28G1.t5, C28H8.14,
C29E4.11, C29E4.12, C29E4.13, C29F3.7, C29F7.1, C29F7.2, C29F7.3, C29F7.t2, C29F7.t3, C29F9.2, C29G2.6, C30B5.2, C30C11.14, C30E1.8, C30E1.9, C30E1.t1, C30F12.2, C30F12.4, C30G12.2, C30G12.9, C30G4.4, C31C9.7, C31E10.5, C31E10.6, C31H5.4,
C31H5.6, C32A3.7, C32D5.11, C32D5.14, C32D5.7, C32D5.8, C32F10.4, C32H11.4, C33A11.2, C33A12.19, C33A12.3, C33A12.4, C33B4.4, C33D3.6, C33D9.3, C33E10.11, C33E10.9, C33G3.12, C33G3.4, C33G3.t2, C34B7.1, C34C12.10, C34C12.11, C34C12.2, C34C12.8,
C34C12.9, C34D1.14, C34D1.7, C34D10.1, C34E10.10, C34E11.20, C34E11.9, C34F6.11, C34G6.13, C35A11.4, C35B1.2, C35B8.6, C35C5.10, C35E7.4, C35E7.6, C36A4.12, C36B1.16, C36B7.6, C36E6.2, C36E8.11, C37A2.8, C37A2.t1, C37C3.1, C37C3.16, C37C3.2,
C37C3.9, C37H5.13, C37H5.15, C37H5.16, C37H5.5, C38C3.4, C38C6.9, C38C6.t1, C38H2.2, C38H2.4, C39D10.1, C39D10.14, C39D10.17, C39D10.t1, C39D10.t2, C39E9.12, C39E9.17, C39E9.8, C39F7.5, C39F7.7, C39H7.4, C40C9.6, C40C9.8, C40C9.9, C40C9.t1,
C40C9.t2, C40H1.11, C40H1.2, C40H1.7, C40H5.13, C40H5.t1, C41C4.11, C41C4.15, C41C4.9, C41D11.3, C41H7.10, C41H7.11, C41H7.2, C42D4.13, C42D4.17, C42D8.1, C42D8.14, C42D8.16, C42D8.t1, C43G2.25, C43G2.26, C43G2.30, C43G2.t1, C44B7.11, C44B7.17,
C44B7.t1, C44C10.11, C44C11.3, C44C11.5, C44C11.6, C44E12.1, C44H9.5, C45B11.8, C45B11.9, C45B2.3, C45B2.6, C45E1.6, C45E1.8, C45E1.9, C45E5.1, C45E5.3, C45G9.11, C45G9.2, C46C11.5, C46C2.12, C46C2.5, C46C2.8, C47A10.15, C47D12.2, C47E8.11,
C47E8.4, C47E8.t1, C47G2.3, C47G2.4, C47G2.6, C48B4.3, C48B6.10, C48C5.t2, C49A9.1, C49A9.10, C49A9.4, C49A9.5, C49A9.6, C49C3.10, C49C3.15, C49C3.21, C49C3.9, C49C8.1, C49C8.2, C49F5.11, C49F5.12, C49F5.9, C49F8.10, C49G7.10, C49G7.7,
C49H3.14, C49H3.15, C49H3.3, C50B6.3, C50B6.7, C50B8.4, C50B8.5, C50B8.7, C50D2.1, C50E3.5, C50F4.1, C50F7.5, C50H2.13, C51F7.3, C51F7.4, C52B11.5, C52B9.16, C52B9.4, C52E12.8, C52E12.t1, C52E12.t2, C52E12.t3, C52E2.2, C52E2.4, C52E2.5,
C52E4.14, C52E4.17, C52E4.7, C52E4.8, C52G5.t1, C53B4.3, C53B7.8, C53C7.6, C53C7.t1, C53C7.t2, C53C7.t3, C53D5.5, C53H9.2, C53H9.3, C54C6.9, C54D10.13, C54D2.14, C54E4.10, C54E4.5, C54G10.1, C54G4.16, C54G4.7, C54G7.11, C54H2.10, C55A6.1,
C55A6.10, C55A6.12, C55A6.21, C55B6.1, C55B6.6, C56A3.4, C56A3.5, C56C10.15, C56E10.3, C56E10.5, C56G7.4, C56G7.t1, cacn-1, cah-3, calf-1, calu-1, calu-2, camt-1, cap-1, cap-2, capg-1, cars-1, cars-2, cash-1, catp-5,
catp-6, catp-7, cav-2, cbl-1, cblc-1, cbp-1, cbp-2, cbp-3, cbs-1, CC8.2, ccar-1, ccch-1, ccch-3, cccp-1, ccdc-12, ccdc-47, ccf-1, ccm-2, ccm-3, ccnk-1, cct-1, cct-2, cct-6, cct-7, cct-8,
ccz-1, CD4.14, CD4.17, CD4.18, CD4.19, cdap-2, cdc-14, cdc-42, cdc-48.1, cdc-6, cdd-1, cdf-1, cdf-2, cdk-11.2, cdk-12, cdk-4, cdk-7, cdk-9, cdkr-3, cdl-1, cdr-2, cdr-4, cdr-6, cdt-1, cebp-1,
cebp-2, cec-3, cec-5, ced-12, ced-5, ced-9, cee-1, ceeh-1, ceh-100, ceh-18, ceh-19, ceh-20, ceh-37, ceh-38, ceh-39, ceh-60, ceh-7, ceh-79, ceh-93, ceh-99, cel-1, cept-1, cept-2, cerk-1, cert-1,
cest-10, cest-13, cest-15, cest-17, cest-2.2, cest-25, cest-3, cest-32, cest-33, cest-34, cest-4, cest-5.2, cest-6, cest-8, cest-9.1, cest-9.2, cey-4, cfim-1, cgh-1, cgp-1, cgr-1, cgt-2, cgt-3, chaf-1, chaf-2,
chat-1, chc-1, chca-1, chch-3, chd-3, chd-7, che-6, chil-23, chil-24, chin-1, chk-1, chmp-7, chp-1, chst-1, cht-6, ciao-1, cic-1, cids-2, cisd-1, citk-1, citk-2, cka-1, ckb-4, ckc-1, cku-80,
clc-1, clc-13, clc-14, clc-15, clc-19, clc-20, cld-1, cld-9, cle-1, clec-10, clec-104, clec-126, clec-140, clec-150, clec-165, clec-168, clec-169, clec-170, clec-186, clec-218, clec-241, clec-265, clec-41, clec-48, clec-49,
clec-50, clec-51, clec-53, clec-54, clec-57, clec-61, clec-62, clec-63, clec-67, clec-72, clec-78, clec-8, clec-83, clec-84, clec-85, clec-86, clec-89, clh-5, clic-1, clip-1, cln-3.1, cln-3.3, clp-4, clpp-1, cls-2,
clsp-1, clu-1, clx-1, cmd-1, cmk-1, cmtr-1, cmtr-2, cnb-1, cnk-1, cnnm-2, cnt-1, coa-3, coa-4, coa-7, coel-1, cogc-2, cogc-4, cogc-8, coh-1, col-117, col-124, col-151, col-160, col-185, col-2,
col-3, col-38, col-42, col-46, col-47, col-63, col-71, col-72, col-74, col-94, comt-4, copa-1, copb-2, copd-1, copg-1, copz-1, coq-1, coq-3, cor-1, cosa-1, cox-10, cox-14, cox-4, cox-5A, cox-5B,
cox-6A, cox-6B, cox-6C, cpd-1, cpf-1, cpf-2, cpi-1, cpi-2, cpn-1, cpn-3, cpr-1, cpr-3, cpr-4, cpr-5, cpr-6, cpr-8, cpr-9, cpsf-1, cpt-1, cpt-2, cpt-4, cpt-6, cpz-1, cpz-2, crb-3,
crh-1, crh-2, cri-2, crml-1, crn-1, crn-4, crn-6, crn-7, crt-1, csb-1, csc-1, csn-1, csr-1, ctc-3, cTel55X.1, ctf-4, ctg-2, cth-1, ctnb-1, cts-1, ctsa-1.2, ctsa-4.2, cul-3, cul-4, cup-14,
cup-2, cup-5, cut-5, cutl-20, cutl-22, cwc-15, cwf-19L1, cwf-19L2, cyb-1, cyc-1, cyc-2.1, cyd-1, cye-1, cyk-4, cyl-1, cyld-1, cyn-1, cyn-10, cyn-11, cyn-3, cyn-4, cyn-5, cyn-7, cyp-13A1, cyp-13A12,
cyp-13A2, cyp-13A5, cyp-13A8, cyp-14A1, cyp-14A2, cyp-25A2, cyp-29A2, cyp-32A1, cyp-32B1, cyp-33A1, cyp-33C2, cyp-33C4, cyp-33C5, cyp-33C6, cyp-33C7, cyp-33C8, cyp-33E1, cyp-33E2, cyp-33E3, cyp-34A2, cyp-34A8, cyp-34A9, cyp-35A2, cyp-35A5, cyp-35C1,
cyp-37A1, cyp-37B1, cyp-43A1, cyp-44A1, cysl-2, cytb-5.1, czw-1, D1005.10, D1005.4, D1007.15, D1007.20, D1007.22, D1022.4, D1037.1, D1046.11, D1046.16, D1046.6, D1046.t1, D1053.2, D1054.18, D1054.23, D1054.5, D1073.2, D1073.3, D1086.3,
D2005.4, D2007.1, D2013.11, D2021.5, D2021.6, D2024.14, D2024.15, D2024.4, D2030.2, D2085.7, D2096.14, daao-1, dab-1, dad-1, daf-10, daf-14, daf-15, daf-16, daf-18, daf-19, daf-22, daf-3, daf-31, daf-41, daf-8,
dagl-2, dao-4, dao-5, dao-6, dap-1, dapk-1, dbd-10, dbn-1, dbt-1, DC2.5, dcap-2, dcn-1, dcp-66, dct-11, dct-16, dct-18, ddi-1, ddp-1, ddx-15, ddx-17, ddx-19, ddx-23, deb-1, dec-7, del-5,
dgat-2, dgk-2, dgn-1, dhc-3, dhgd-1, dhhc-1, dhhc-10, dhhc-14, dhhc-4, dhhc-7, dhhc-9, dhrs-4, dhs-13, dhs-14, dhs-19, dhs-2, dhs-20, dhs-21, dhs-23, dhs-25, dhs-26, dhs-3, dhs-30, dhs-6, dhs-8,
dhs-9, dib-1, did-2, dif-1, din-1, disl-2, dkc-1, DL2.1, DL2.2, dlat-1, dlc-1, dld-1, dlhd-1, dli-1, dlk-1, dlst-1, dnbp-1, dnc-1, dnc-2, dnc-3, dnc-4, dnj-1, dnj-10, dnj-11, dnj-12,
dnj-13, dnj-14, dnj-16, dnj-19, dnj-20, dnj-22, dnj-25, dnj-28, dnj-29, dnj-7, dnj-9, dnpp-1, dnsn-1, dod-19, dod-21, dod-3, dod-6, dot-1.1, dpf-3, dpm-3, dpsm-1, dpy-22, dpy-23, dpy-26, dpy-27,
dpy-30, drap-1, drd-1, drd-5, dre-1, drh-1, drr-1, drr-2, dsc-4, dscc-1, dsh-2, duxl-1, dvc-1, DY3.11, DY3.12, DY3.8, dyf-2, dyf-3, dyn-1, dys-1, E01A2.9, E01B7.2, E01G4.3, E01G4.7, E01H11.6,
E01H11.t1, E02C12.8, E02D9.1, E02H1.1, E02H4.5, E02H4.7, E03E2.2, E03E2.t1, E03E2.t2, E03E2.t3, E03H4.8, E03H4.9, E04F6.15, E04F6.17, E04F6.6, eaf-1, ears-2, eas-1, eat-16, eat-6, ech-1.1, ech-2, ech-3, ech-4, ech-5,
ech-6, ech-8, ech-9, ecps-1, edc-4, eea-1, eef-1A.1, eef-1A.2, eef-1B.1, eef-1B.2, eef-1G, eef-2, eel-1, eelo-1, eelo-2, efk-1, efl-1, efr-3, EGAP1.1, EGAP9.4, egas-1, egg-5, egl-13, egl-30, egl-4,
egl-44, egl-45, egli-1, ego-1, ego-2, ehbp-1, ehs-1, eif-1, eif-1.A, eif-2Bbeta, eif-2Bdelta, eif-2Bepsilon, eif-2beta, eif-2Bgamma, eif-2gamma, eif-3.B, eif-3.C, eif-3.D, eif-3.E, eif-3.G, eif-3.H, eif-3.I, eif-3.J, eif-6, ekl-1,
ekl-4, ekl-5, ekl-6, elb-1, elmd-1, elo-1, elo-2, elo-6, elo-9, elof-1, elp-1, elt-2, elt-4, elt-7, emb-1, emb-4, emb-5, emc-6, emr-1, emre-1, endu-1, enee-1, enol-1, enpl-1, ent-4,
ent-6, ent-7, enu-3.1, eor-1, eor-2, epc-1, epg-4, epg-5, epg-6, epg-7, epg-8, ephx-1, epn-1, erfa-1, erfa-3, ergi-3, erh-1, eri-5, erm-1, ero-1, erp-44.1, ess-2, etfa-1, etfb-1, ethe-1,
etr-1, ets-4, ets-6, evl-14, evl-18, exc-13, exc-15, exo-1, exoc-7, exoc-8, exos-2, exos-4.1, exos-8, F01D4.5, F01D5.1, F01D5.12, F01G10.10, F01G12.15, F01G12.t1, F01G4.6, F02C12.1, F02C12.3, F02D10.11, F02D10.12, F02D10.14,
F02D10.t2, F02E11.t1, F02E8.8, F02E9.1, F02E9.3, F02E9.5, F02E9.7, F02H6.72, F02H6.t1, F07A11.13, F07A11.4, F07A11.5, F07E5.5, F07F6.2, F07F6.8, F07H5.13, F07H5.5, F08A7.1, F08B12.4, F08B6.1, F08B6.6, F08C6.5, F08F1.3, F08F3.12, F08F3.8,
F08F8.10, F08F8.9, F08G12.3, F08G2.10, F08G2.11, F08G2.12, F08G2.13, F08G2.17, F08G2.4, F08G2.5, F08G2.7, F08G2.9, F08G5.18, F08G5.3, F08G5.t1, F08G5.t2, F08G5.t3, F08H9.10, F08H9.11, F09A5.11, F09A5.12, F09A5.13, F09B12.3, F09B12.5, F09B9.7
